Organism: Xenopus laevis
Source: Gene Ontology annotations
Aspect: biological process
Evidence codes: ISS sequence or structural similarity

Genes annotated directly (1):
- rnf10.S (ring finger protein 10 S homeolog): acts upstream of or within, ISS

GO term: positive regulation of myelination
Any process that activates or increases the frequency, rate or extent of the formation of a myelin sheath around nerve axons.
Identifier: GO:0031643
Synonyms: up regulation of myelination; up-regulation of myelination; upregulation of myelination
Parent terms: is a regulation of myelination; is a positive regulation of nervous system process; is a positive regulation of cellular process
Regulates: positively regulates myelination
